AQP11 (Homo sapiens): relations recorded in MSigDB transcription factor motif sets

AQP11 has its expression controlled by FOXO4; NF1; SP1.